MARCH6
Homo sapiens, Harmonizome dataset Pathway Commons Protein-Protein Interactions

membrane-associated ring finger (C3HC4) 6, E3 ubiquitin protein ligase. This gene encodes a member of a family of membrane-associated E3 ubiquitin ligases containing RING-CH-type zinc finger motifs. Ubiquitination of type II deiodinase by the encoded protein is an important regulatory step in thyroid hormone signalling. Alternatively spliced transcript variants encoding multiple isoforms have been observed for this gene. [provided by RefSeq, Jul 2012] (NCBI Entrez Gene Database, 10299)

Link: http://www.ncbi.nlm.nih.gov/gene/10299
Set type: interacting protein
Association: protein-protein associations from low-throughput or high-throughput protein-protein interaction data
Measurement: association by data aggregation

Genes (7):
DIO2, SEM1, SQLE, UBC, UBE2G1, ELAVL1, PPARG
